Organism: Mus musculus
Source: MSigDB 2026.2.Mm, tumour phenotype ontology

Members (6):
- Tbrg1 (transforming growth factor beta regulated gene 1)
- Ing2 (inhibitor of growth family, member 2)
- Atad5 (ATPase family, AAA domain containing 5)
- Pinx1 (PIN2/TERF1 interacting, telomerase inhibitor 1)
- Helq (helicase, POLQ-like)
- Brip1 (BRCA1 interacting protein C-terminal helicase 1)

Gene list: MPT_INCREASED_HARDERIAN_GLAND_TUMOR_INCIDENCE
greater than the expected number of neoplams in the Harderian gland, usually in the form of a distinct mass, in a specific population in a given time period
Exact source: MP:0012437
